Organism: Bos taurus
Source: Gene Ontology annotations
Aspect: biological process
Evidence codes: IBA biological aspect of ancestor; IEA electronic annotation; ISS sequence or structural similarity

Genes annotated directly (5):
- ADIPOQ (adiponectin, C1Q and collagen domain containing): involved in, ISS
- C1QTNF12 (C1q and TNF related 12): involved in, IBA
- ERFE (erythroferrone): involved in, IBA
- MST1 (macrophage stimulating 1): involved in, ISS
- PGP (phosphoglycolate phosphatase): involved in, IEA; ISS

Genes annotated directly: involved in, IEA (9):
C1QTNF3, SIK1, NR0B1, GCK, MTCL2, KAT2A, CRY1, SIRT6, EP300

GO term: negative regulation of gluconeogenesis
Any process that stops, prevents, or reduces the frequency, rate or extent of gluconeogenesis.
Identifier: GO:0045721
Synonyms: down regulation of gluconeogenesis; down-regulation of gluconeogenesis; downregulation of gluconeogenesis
Parent terms: is a regulation of gluconeogenesis; is a negative regulation of biosynthetic process; is a negative regulation of carbohydrate metabolic process; is a negative regulation of small molecule metabolic process
Regulates: negatively regulates gluconeogenesis
